# centrosome duplication (GO:0051298)

Organism: Rattus norvegicus
Source: miEAA, GO Annotations indirect mature

microRNAs (1):
- rno-miR-133a-5p
